Vandetanib
Homo sapiens, DSigDB

Evidence: text mining of abstracts

Genes named with it (11):
- ABCG2 (ATP binding cassette subfamily G member 2 (JR blood group)): PMID 19495754, 19495754, 22548830, 22484209, 22633931, 22633931
- AURKB (aurora kinase B): PMID 24336963, 22830347, 22583421, 22174910, 24713129
- CDT1 (chromatin licensing and DNA replication factor 1): PMID 19495754, 23446814, 23446814, 21795074, 22484209, 22484209
- DDR2 (discoidin domain receptor tyrosine kinase 2): PMID 23011723, 21976946, 23582411, 22158569, 24316908, 24256343
- EGF (epidermal growth factor): PMID 23231950, 22646768, 22611027, 22500115, 21247755, 21848622
- EGFR (epidermal growth factor receptor): PMID 20859451, 20868411, 21819274, 22393954, 22346266, 20225331
- FLT1 (fms related receptor tyrosine kinase 1): PMID 20859451, 21819274, 21549594, 22393954, 20225331, 21976946
- KDR (kinase insert domain receptor): PMID 20868411, 23436052, 22346266, 20629091, 20371662, 21537841
- PPARG (peroxisome proliferator activated receptor gamma): PMID 23231950, 23582411, 22646768, 22245891, 22667325, 22611027
- TCP1 (t-complex 1): PMID 23011723, 20371662, 22715896, 20065189, 23766359
- VEGFA (vascular endothelial growth factor A): PMID 20824046, 21455200, 22415301, 24924416, 21460789, 21247755
